NONHSAG009780
Homo sapiens, miEAA, NPInter mature

microRNAs (24):
hsa-miR-103a-2-5p, hsa-miR-185-3p, hsa-miR-204-3p, hsa-miR-211-3p, hsa-miR-300, hsa-miR-320b, hsa-miR-320c, hsa-miR-320d, hsa-miR-338-3p, hsa-miR-340-5p, hsa-miR-374a-3p, hsa-miR-374c-5p, hsa-miR-381-3p, hsa-miR-382-5p, hsa-miR-4306, hsa-miR-433-3p, hsa-miR-4429, hsa-miR-4458, hsa-miR-4500, hsa-miR-4644, hsa-miR-488-3p, hsa-miR-519d-3p, hsa-miR-526b-3p, hsa-miR-877-3p
